GOBP_ANTIFUNGAL_INNATE_IMMUNE_RESPONSE
Mus musculus, MSigDB 2026.2.Mm, GO biological process

antifungal innate immune response

Exact source: GO:0061760

Members (21):
- Myo1f (myosin IF)
- Usp15 (ubiquitin specific peptidase 15)
- Clec4n (C-type lectin domain family 4, member n)
- Pla2g5 (phospholipase A2, group V)
- Clec4a2 (C-type lectin domain family 4, member a2)
- Rarres2 (retinoic acid receptor responder (tazarotene induced) 2)
- Gapdhrt2 (glyceraldehyde-3-phosphate dehydrogenase, retrotransposed 2)
- Card9 (caspase recruitment domain family, member 9)
- Clec4d (C-type lectin domain family 4, member d)
- Clec7a (C-type lectin domain family 7, member a)
- Gapdhrt (glyceraldehyde-3-phosphate dehydrogenase, retrotransposed)
- Fam3a (FAM3 metabolism regulating signaling molecule A)
- Gapdh (glyceraldehyde-3-phosphate dehydrogenase)
- Clec4e (C-type lectin domain family 4, member e)
- Bcl10 (B cell leukemia/lymphoma 10)
- Trim62 (tripartite motif-containing 62)
- Spi1 (Spi-1 proto-oncogene)
- Defb19 (defensin beta 19)
- Defb42 (defensin beta 42)
- Plcg2 (phospholipase C, gamma 2)
- Cx3cr1 (C-X3-C motif chemokine receptor 1)
